Organism: Caenorhabditis elegans
Source: WormBase phenotype annotations

Genes whose perturbation gives this phenotype (5):
- kdp-1 (KASH (Klarsicht/ANC-1/Syne Homology) Domain Protein): (RNAi) WBPaper00035039
- npl-4.1 (Nuclear protein localization protein 4 homolog 1): (RNAi) WBPaper00005599
- npl-4.2 (Nuclear protein localization protein 4 homolog 2): (RNAi) WBPaper00005599
- rnr-1 (Ribonucleoside-diphosphate reductase large subunit): (RNAi) WBPaper00005599
- rpn-3 (26S proteasome non-ATPase regulatory subunit 3): (RNAi) WBPaper00005599

Phenotype: embryo delayed at pronuclear contact early emb
Embryos are either delayed or arrested at pronuclear contact.
Identifier: WBPhenotype:0001186
Parent terms: is a embryonic developmental delay early emb
